negative regulation of peptidyl-lysine acetylation
Homo sapiens, Harmonizome dataset GO Biological Process Annotations

Any process that stops, prevents or reduces the frequency, rate or extent of peptidyl-lysine acetylation. (Gene Ontology, GO_2000757)

Link: http://amigo.geneontology.org/amigo/term/GO:2000757
Set type: biological process
Association: gene-biological process associations from curated gene annotations
Measurement: association by literature curation

Genes (15):
- ATG5 (autophagy related 5)
- ATG7 (autophagy related 7)
- BRCA1 (BRCA1 DNA repair associated)
- CTBP1 (C-terminal binding protein 1)
- FOXP3 (forkhead box P3)
- KLF15 (KLF transcription factor 15)
- MECP2 (methyl-CpG binding protein 2)
- NOC2L (NOC2 like nucleolar associated transcriptional repressor)
- SET (SET nuclear proto-oncogene)
- SIN3A (SIN3 transcription regulator family member A)
- SIRT1 (sirtuin 1)
- SNCA (synuclein alpha)
- SPI1 (Spi-1 proto-oncogene)
- TAF7 (TATA-box binding protein associated factor 7)
- TWIST1 (twist family bHLH transcription factor 1)
